Organism: Rattus norvegicus
Source: miEAA, GO Annotations indirect mature

microRNAs (8):
- rno-miR-15b-5p
- rno-miR-433-3p
- rno-miR-34a-5p
- rno-miR-26b-5p
- rno-miR-206-3p
- rno-miR-1-3p
- rno-miR-322-5p
- rno-miR-16-5p

microRNA set: response to iron ion (GO:0010039)
